Disease: MYO5B-related progressive familial intrahepatic cholestasis
Species: Homo sapiens
Database: Orphanet rare diseases and associated genes
Identifier: ORPHA:480491
Parent terms: is a Progressive familial intrahepatic cholestasis

Associated genes (1):
- MYO5B (myosin VB): disease-causing germline mutation(s), PMID:27532546
